Organism: Homo sapiens
Source: Harmonizome dataset TISSUES Curated Tissue Protein Expression Evidence Scores
Set type: tissue
Association: protein-tissue associations by integrating evidence from manual literature curation
Measurement: association by literature curation

Genes (90):
- LRRC26 (leucine rich repeat containing 26)
- PDAP1 (PDGFA associated protein 1)
- USP2 (ubiquitin specific peptidase 2)
- HDAC1 (histone deacetylase 1)
- STK39 (serine/threonine kinase 39)
- PRKAR2A (protein kinase cAMP-dependent type II regulatory subunit alpha)
- MFAP1 (microfibril associated protein 1)
- SKP2 (S-phase kinase associated protein 2)
- JTB (jumping translocation breakpoint)
- AGR2 (anterior gradient 2, protein disulphide isomerase family member)
- TOP2B (DNA topoisomerase II beta)
- GAPDH (glyceraldehyde-3-phosphate dehydrogenase)
- MCM3 (minichromosome maintenance complex component 3)
- PGRMC1 (progesterone receptor membrane component 1)
- EEF1B2 (eukaryotic translation elongation factor 1 beta 2)
- PCOTH (prostate and testis expressed opposite C1QTNF9B and MIPEP)
- IGF2R (insulin like growth factor 2 receptor)
- NOP56 (NOP56 ribonucleoprotein)
- MAP1B (microtubule associated protein 1B)
- PWP1 (PWP1 homolog, endonuclein)
- MTHFD1 (methylenetetrahydrofolate dehydrogenase, cyclohydrolase and formyltetrahydrofolate synthetase 1)
- PERP (p53 apoptosis effector related to PMP22)
- NCOA4 (nuclear receptor coactivator 4)
- SMN2 (survival of motor neuron 2, centromeric)
- CTTN (cortactin)
- CLNS1A (chloride nucleotide-sensitive channel 1A)
- SMAD6 (SMAD family member 6)
- TNF (tumor necrosis factor)
- RALY (RALY heterogeneous nuclear ribonucleoprotein)
- MX1 (MX dynamin like GTPase 1)
- KLK4 (kallikrein related peptidase 4)
- EIF2AK2 (eukaryotic translation initiation factor 2 alpha kinase 2)
- NDRG1 (N-myc downstream regulated 1)
- CSTA (cystatin A)
- CTNND1 (catenin delta 1)
- MAP4 (microtubule associated protein 4)
- CTPS1 (CTP synthase 1)
- FZD1 (frizzled class receptor 1)
- PTGES3 (prostaglandin E synthase 3)
- NUCKS1 (nuclear casein kinase and cyclin dependent kinase substrate 1)
- OAS3 (2'-5'-oligoadenylate synthetase 3)
- JPT1 (Jupiter microtubule associated homolog 1)
- TMPO (thymopoietin)
- USP10 (ubiquitin specific peptidase 10)
- EEF1D (eukaryotic translation elongation factor 1 delta)
- G3BP1 (G3BP stress granule assembly factor 1)
- DNMT1 (DNA methyltransferase 1)
- FRYL (FRY like transcription coactivator)
- TRPM8 (transient receptor potential cation channel subfamily M member 8)
- CACNA1G (calcium voltage-gated channel subunit alpha1 G)
- DKC1 (dyskerin pseudouridine synthase 1)
- PCDH11X (protocadherin 11 X-linked)
- SCFD1 (sec1 family domain containing 1)
- EIF5B (eukaryotic translation initiation factor 5B)
- HDGF (heparin binding growth factor)
- NSD1 (nuclear receptor binding SET domain protein 1)
- TMEFF2 (transmembrane protein with EGF like and two follistatin like domains 2)
- HNRNPA3 (heterogeneous nuclear ribonucleoprotein A3)
- SPDEF (SAM pointed domain containing ETS transcription factor)
- EIF4EBP1 (eukaryotic translation initiation factor 4E binding protein 1)
- APAF1 (apoptotic peptidase activating factor 1)
- FOLH1 (folate hydrolase 1)
- CNOT12 (CCR4-NOT transcription complex subunit 12)
- FBXO25 (F-box protein 25)
- TFRC (transferrin receptor)
- PSCA (prostate stem cell antigen)
- ARHGEF26 (Rho guanine nucleotide exchange factor 26)
- SMN1 (survival of motor neuron 1, telomeric)
- PSMA3 (proteasome 20S subunit alpha 3)
- PFKL (phosphofructokinase, liver type)
- NUCLEOLIN (nucleolin multifunctional protein)
- AMACR (alpha-methylacyl-CoA racemase)
- XPC (XPC complex subunit, DNA damage recognition and repair factor)
- RNF113A (ring finger protein 113A)
- PIK3C2G (phosphatidylinositol-4-phosphate 3-kinase catalytic subunit type 2 gamma)
- ALKBH3 (alkB homolog 3, alpha-ketoglutarate dependent dioxygenase)
- MAGED2 (MAGE family member D2)
- HNRNPU (heterogeneous nuclear ribonucleoprotein U)
- ZFPM1 (zinc finger protein, FOG family member 1)
- CERS2 (ceramide synthase 2)
- CTNNA1 (catenin alpha 1)
- BCLAF1 (BCL2 associated transcription factor 1)
- PCDH11Y (protocadherin 11 Y-linked)
- CMTM5 (CKLF like MARVEL transmembrane domain containing 5)
- YBX1 (Y-box binding protein 1)
- RGS3 (regulator of G protein signaling 3)
- STEAP4 (STEAP4 metalloreductase)
- DSC1 (desmocollin 1)
- MCM2 (minichromosome maintenance complex component 2)
- MYH9 (myosin heavy chain 9)

Set: prostate gland cell line
